ribonuclease activity (GO:0004540)
Danio rerio, FishEnrichr library GO Molecular Function 2018

Set type: genes annotated to a Gene Ontology molecular function

Genes (25):
cpsf3, endou, endou2, endouc, lactb2, nob1, piwil1, piwil2, pop1, pop4, rcl1, rnaseka, rnasekb, rnasel1, rnasel2, rnasel3, rnasel4, rnaset2, rnaset2l, si:dkey-222f8, smg5, smg6, smg7, tsn, tsnax
